white fat cell differentiation
Bos taurus, Gene Ontology annotations

The process in which a relatively unspecialized cell acquires specialized features of a white adipocyte, an animal connective tissue cell involved in energy storage. White adipocytes have cytoplasmic lipids arranged in a unique vacuole.

Identifier: GO:0050872
Synonyms: white adipocyte cell differentiation; white adipocyte differentiation
Parent terms: is a fat cell differentiation
Aspect: biological process
Evidence codes: IBA biological aspect of ancestor; IEA electronic annotation; ISS sequence or structural similarity

Genes annotated directly (3):
- FABP4 (fatty acid binding protein 4, adipocyte): involved in, ISS
- CTBP2 (C-terminal binding protein 2): involved in, ISS
- ADIG (adipogenin): involved in, ISS; IBA

Genes annotated directly: involved in, IEA (5):
ATF2, SACK1A, SIRT1, TLE3, ZNF423
